Organism: Mus musculus
Source: miEAA, miRTarBase mature

microRNAs (18):
mmu-let-7a-5p, mmu-let-7b-5p, mmu-let-7c-5p, mmu-let-7d-5p, mmu-let-7e-5p, mmu-let-7f-5p, mmu-let-7g-5p, mmu-let-7i-5p, mmu-miR-1199-5p, mmu-miR-1961, mmu-miR-298-5p, mmu-miR-323-5p, mmu-miR-466f-3p, mmu-miR-5135, mmu-miR-665-3p, mmu-miR-706, mmu-miR-709, mmu-miR-98-5p

microRNA set: Zfp444
